Disease: X-linked congenital hemolytic anemia
Species: Xenopus laevis
Database: Alliance of Genome Resources disease annotations
Description: A congenital hemolytic anemia characterized by mild congenital hemolytic anemia without morphologic red cell abnormalities that has material basis in hemizygous mutation in the ATP11C gene on chromosome Xq27.1.
Identifier: DOID:0111846
Synonyms: ATP11C-RELATED CONDITION; HACXL
Parent terms: is a X-linked recessive disease; is a congenital hemolytic anemia
Evidence codes: IEA electronic annotation

Associated genes (2):
- atp11c.S (ATPase, class VI, type 11C S homeolog): implicated via orthology, IEA based on ATP11C (Hsa)
- atp11c.L (ATPase, class VI, type 11C L homeolog): implicated via orthology, IEA based on ATP11C (Hsa)
